Organism: Sus scrofa
Source: Gene Ontology annotations
Aspect: biological process
Evidence codes: IBA biological aspect of ancestor; IEA electronic annotation

Genes annotated directly (2):
- ALKBH1 (alkB homolog 1, histone H2A dioxygenase): involved in, IEA
- NAT10 (N-acetyltransferase 10): involved in, IBA

Further genes annotated to more specific terms (3):
- A0A5G2QJQ4
- NSUN2 (NOP2/Sun RNA methyltransferase 2)
- NSUN3 (NOP2/Sun RNA methyltransferase 3)

GO term: tRNA wobble cytosine modification
The process in which a cytosine at position 34 of a tRNA is post-transcriptionally modified. The wobble nucleoside of the tRNA sequence  (position 34) corresponds to the first position of the anticodon.
Identifier: GO:0002101
Parent terms: is a tRNA wobble base modification
Child terms with annotated genes: tRNA wobble base cytosine methylation (3)
